regulation of heart rate by chemical signal (GO:0003062)
Homo sapiens, miEAA, GO Annotations indirect mature

microRNAs (40):
- hsa-miR-1197
- hsa-miR-125b-2-3p
- hsa-miR-138-2-3p
- hsa-miR-181a-2-3p
- hsa-miR-1914-3p
- hsa-miR-28-5p
- hsa-miR-3139
- hsa-miR-3151-3p
- hsa-miR-3160-3p
- hsa-miR-3184-5p
- hsa-miR-320a-3p
- hsa-miR-329-3p
- hsa-miR-362-3p
- hsa-miR-3622a-3p
- hsa-miR-3622b-3p
- hsa-miR-3689d
- hsa-miR-3692-3p
- hsa-miR-423-5p
- hsa-miR-4436b-5p
- hsa-miR-4457
- hsa-miR-4688
- hsa-miR-4710
- hsa-miR-513b-5p
- hsa-miR-5194
- hsa-miR-5697
- hsa-miR-6509-3p
- hsa-miR-6730-3p
- hsa-miR-6734-5p
- hsa-miR-6738-5p
- hsa-miR-6743-5p
- hsa-miR-6768-5p
- hsa-miR-6799-5p
- hsa-miR-6825-5p
- hsa-miR-6851-5p
- hsa-miR-6888-5p
- hsa-miR-708-5p
- hsa-miR-7854-3p
- hsa-miR-7977
- hsa-miR-8485
- hsa-miR-888-3p
